# regulation of cell cycle checkpoint

Organism: Homo sapiens
Source: Harmonizome dataset GO Biological Process Annotations 2023
Set type: biological process
Association: gene-biological process associations from curated gene annotations
Measurement: association by literature curation

Any process that modulates the frequency, rate or extent of cell cycle checkpoint. (Gene Ontology, GO_1901976)

Genes (12):
- BABAM2 (BRISC and BRCA1 A complex member 2)
- BARD1 (BRCA1 associated RING domain 1)
- BRCA1 (BRCA1 DNA repair associated)
- BRCA2 (BRCA2 DNA repair associated)
- CRY1 (cryptochrome circadian regulator 1)
- DEPDC1B (DEP domain containing 1B)
- ETAA1 (ETAA1 activator of ATR kinase)
- FEM1B (fem-1 homolog B)
- RAD51 (RAD51 recombinase)
- RFWD3 (ring finger and WD repeat domain 3)
- RPA2 (replication protein A2)
- WDR76 (WD repeat domain 76)

Link: http://amigo.geneontology.org/amigo/term/GO_1901976
